Organism: Homo sapiens
Source: Harmonizome dataset GeneRIF Biological Term Annotations
Set type: biological term
Association: gene-biological term associations from literature-supported statements describing functions of genes
Measurement: association by literature curation

Genes (28):
PTGS2, TERT, HIF1A, PTPN6, NFKB1, BRMS1, TRAF6, PIK3R1, FAS, GRP, PSIP1, RASSF1, CBX1, PPP2R2B, MTDH, SFTPA1, TNK2, ITGB3, VEGFA, MAGEA2, ITGA2B, RARB, NUMBL, PPARG, CCNE1,
BCL2L1, SNAI2, ANGPTL1

Set: abrogating
